Organism: Homo sapiens
Source: Human Phenotype Ontology gene annotations

Genes with this phenotype in their diseases (2):
- MFRP (membrane frizzled-related protein): isolated microphthalmia 5 (OMIM:611040, 4/4)
- OAT (ornithine aminotransferase): ornithine aminotransferase deficiency (OMIM:258870, 1/1)

Phenotype: Foveoschisis
Splitting of the retinal layers in the macula and involving the fovea.
Identifier: HP:0012152
Synonyms: Retinoschisis involving the fovea
Parent terms: is a Abnormal foveal morphology; is a Retinoschisis
